Organism: Homo sapiens
Source: Enrichr library PFOCR Pathways 2023
Set type: genes read from a pathway figure of a published paper
Resource: https://pfocr.wikipathways.org/

Genes (12):
AVPR2, ATP6V1G3, PIK3CG, CTSA, NR3C2, AGT, AVP, ATP6V1F, ANPEP, PREP, ALB, SCNN1G

Gene list: PMC4664912 F6
Study: PMC4664912
